Pre-NOTCH Expression and Processing
Homo sapiens, Harmonizome dataset Reactome Pathways 2014

Link: http://www.reactome.org/PathwayBrowser/#/R-HSA-1912422
Set type: pathway

Genes (57):
- AGO1 (argonaute RISC component 1)
- MIR449B (microRNA 449b)
- KAT2B (lysine acetyltransferase 2B)
- MIR302A (microRNA 302a)
- EP300 (EP300 lysine acetyltransferase)
- MIR200C (microRNA 200c)
- E2F1 (E2F transcription factor 1)
- ATP2A1 (ATPase sarcoplasmic/endoplasmic reticulum Ca2+ transporting 1)
- TNRC6B (trinucleotide repeat containing adaptor 6B)
- E2F3 (E2F transcription factor 3)
- MIR34A (microRNA 34a)
- NOTCH3 (notch receptor 3)
- MIR34C (microRNA 34c)
- MIR200B (microRNA 200b)
- MIR449C (microRNA 449c)
- NOTCH4 (notch receptor 4)
- RAB6A (RAB6A, member RAS oncogene family)
- TP53 (tumor protein p53)
- ATP2A2 (ATPase sarcoplasmic/endoplasmic reticulum Ca2+ transporting 2)
- ST3GAL4 (ST3 beta-galactoside alpha-2,3-sialyltransferase 4)
- TFDP1 (transcription factor Dp-1)
- TNRC6A (trinucleotide repeat containing adaptor 6A)
- AGO4 (argonaute RISC component 4)
- POGLUT1 (protein O-glucosyltransferase 1)
- SEL1L (SEL1L adaptor subunit of SYVN1 ubiquitin ligase)
- SNW1 (SNW domain containing 1)
- RBPJ (recombination signal binding protein for immunoglobulin kappa J region)
- MAML1 (mastermind like transcriptional coactivator 1)
- RFNG (RFNG O-fucosylpeptide 3-beta-N-acetylglucosaminyltransferase)
- B4GALT1 (beta-1,4-galactosyltransferase 1)
- TNRC6C (trinucleotide repeat containing adaptor 6C)
- MIR150 (microRNA 150)
- TFDP2 (transcription factor Dp-2)
- LFNG (LFNG O-fucosylpeptide 3-beta-N-acetylglucosaminyltransferase)
- ST3GAL6 (ST3 beta-galactoside alpha-2,3-sialyltransferase 6)
- FURIN (furin, paired basic amino acid cleaving enzyme)
- CREBBP (CREB binding lysine acetyltransferase)
- KAT2A (lysine acetyltransferase 2A)
- MOV10 (Mov10 RNA helicase)
- MAMLD1 (mastermind like domain containing 1)
- MIR449A (microRNA 449a)
- AGO2 (argonaute RISC catalytic component 2)
- MAML3 (mastermind like transcriptional coactivator 3)
- AGO3 (argonaute RISC catalytic component 3)
- TMED2 (transmembrane p24 trafficking protein 2)
- NOTCH2 (notch receptor 2)
- ATP2A3 (ATPase sarcoplasmic/endoplasmic reticulum Ca2+ transporting 3)
- MFNG (MFNG O-fucosylpeptide 3-beta-N-acetylglucosaminyltransferase)
- POFUT1 (protein O-fucosyltransferase 1)
- MIR34B (microRNA 34b)
- JUN (Jun proto-oncogene, AP-1 transcription factor subunit)
- MIR206 (microRNA 206)
- NOTCH1 (notch receptor 1)
- MIR181C (microRNA 181c)
- ST3GAL3 (ST3 beta-galactoside alpha-2,3-sialyltransferase 3)
- CCND1 (cyclin D1)
- MAML2 (mastermind like transcriptional coactivator 2)
